Dihydropyrimidinase Deficiency
Homo sapiens, SMPDB, Enrichment Map gene sets

Identifier: SMP0000178

Genes (23):
AK3, CAD, CANT1, CDA, CMPK2, CTPS1, DCTD, DHODH, DPYD, DPYS, DUT, GDA, ITPA, NME6, NT5C2, RRM2, RRM2B, TK1, TYMP, TYMS, UCKL1, UPB1, UPP2
